siderophore-iron import into cell
Arabidopsis thaliana, Gene Ontology annotations

A process in which iron (Fe3+) is solubilized by ferric iron-specific chelators, known as siderophores is imported into the cell by transmembrane transport or endocytosis.

Identifier: GO:0033214
Synonyms: iron assimilation by chelation and transport
Parent terms: is a import into cell; is a siderophore-dependent iron import pathway; is a iron coordination entity transport
Aspect: biological process
Evidence codes: IBA biological aspect of ancestor; IMP mutant phenotype

Genes annotated directly (1):
- FRO2 (ferric reduction oxidase 2): acts upstream of or within, IMP PMID:10067892 | involved in, IBA

Genes annotated directly: involved in, IBA (7):
FRO1, FRO3, FRO4, FRO5, FRO6, FRO7, FRO8
